microRNA set: skeletal muscle hypertrophy (GO:0014734)
Species: Mus musculus
Database: miEAA, GO Annotations indirect mature

microRNAs (1):
mmu-miR-503-5p
